Organism: Homo sapiens
Source: Enrichr library Rummagene signatures
Set type: gene sets mined from supplementary tables of open-access papers
Resource: https://rummagene.com/

Labelled down (1566):
AAK1 ABCB7 ABCC5 ABCD3 ABHD10 ABHD12 ABHD13 ABHD17A ABHD17B ABHD4 ABI1 ACAD9 ACCS ACSS2 ACTB ACTG1 ACTR1A ACTR8 ACVR1B ACVR2B ADAM10 ADAM17 ADCY9 ADD2 ADGRG1
ADGRL1 ADI1 ADNP ADO ADRM1 ADSL AFAP1L2 AFDN AFG3L2 AFMID AJUBA AKAP7 AKIRIN1 AKR1A1 AKR1B1 AKR7A2 AKR7A3 AKR7L ALDH9A1 ALKBH7 ALPK2 AMFR AMMECR1 AMOTL2 ANKFY1
ANKRD10 ANKRD27 ANKRD42 ANKRD50 ANP32B ANPEP ANXA11 ANXA2 ANXA2P2 ANXA5 ANXA7 AOX1 AP3D1 AP4M1 AP4S1 APAF1 APBB3 APEH APEX1 APH1A APOL1 APOL2 APOL6 APP APPL1
APPL2 APRT APTX ARB2A ARCN1 ARF3 ARF4 ARFGAP1 ARFGAP3 ARHGAP22 ARHGAP23 ARHGAP29 ARHGAP32 ARL15 ARL4C ARMC10 ARMC6 ARMCX2 ARMCX3 ARMCX5-GPRASP2 ARPC5 ARPP19 ARRB1 ARRB2 ASAP1
ASB1 ASH1L ASXL1 ATL3 ATOX1 ATP2B1 ATP2C1 ATP5MG ATP5MGL ATP5MJ ATP5PD ATP6V0D1 ATP6V0E1 ATP6V1A ATP6V1G1 ATP7A ATPAF1 ATRAID ATXN10 ATXN7L3B B2M B4GALNT1 B4GALNT4 B4GALT4 B4GAT1
BACE1 BAMBI BBS2 BCCIP BCKDHB BCL11B BCL2L1 BCL2L13 BCOR BDH2 BECN1 BIN1 BIRC2 BIRC5 BLOC1S1 BLOC1S4 BLOC1S5 BLZF1 BMPER BNIP3L BOD1 BOD1L2 BORCS7 BPTF BRAT1
BRCC3 BRD10 BRD4 BRWD1 BTBD3 BTBD6 BTBD8 BTBD9 BUB1B C1D CAB39 CACNG6 CACUL1 CADM1 CALM1 CAMK4 CAMLG CAMSAP2 CAP1 CAPN2 CAPN5 CAPNS1 CARNMT1 CAT CAV1
CAV2 CAVIN1 CAVIN2 CBLL1 CBLL2 CBR4 CBX1 CBX3 CBX4 CCDC102A CCDC138 CCDC184 CCDC191 CCDC51 CCDC8 CCDC82 CCNJL CCNL1 CCNT1 CCNYL1 CCNYL2 CCNYL3 CD14 CD320 CD55
CD63 CD70 CD9 CDADC1 CDC23 CDC27 CDC73 CDCA3 CDK10 CDK17 CDK19 CDK6 CDKN1C CDKN2C CDR2 CDT1 CDV3 CEACAM21 CEBPB CELF1 CEMIP2 CENPF CEP170B CEP68 CFDP1
CHCHD2 CHCHD2P9 CHERP CHMP3 CHMP5 CHRDL1 CHST14 CHST2 CIAO2B CISD2 CKS1B CLDN12 CLDN15 CLMP CLN8 CLP1 CLPX CMAS CMPK1 CMSS1 CNOT11 CNOT8 CNPPD1 CNPY3 COL27A1
COLGALT2 COMT COPB2 COPRS COPS2 COPS3 COPS7B COPS8 COQ2 COQ5 COQ7 COQ9 COX14 COX17 COX4I1 COX6A1 CPNE3 CPSF6 CS CSNK1E CSTA CSTF2 CTDSPL CTNNB1 CTPS1
CTSC CTSH CUBN CUEDC2 CUL2 CXCL5 CXCL6 CYB5B CYTH2 DAB2IP DAD1 DAP DAXX DAZAP2 DBF4 DBP DCAF10 DCAF17 DCAF5 DCAF7 DCAKD DCPH1 DCPS DCTD DCTN2
DCTN3 DDHD1 DDHD2 DDI2 DDX1 DDX10 DDX20 DDX23 DDX3X DDX41 DDX42 DDX46 DDX5 DDX50 DDX51 DDX56 DDX6 DENND4A DENND4C DEXI DGCR6 DGCR6L DGKA DGKE DGKQ
DHDDS DHRS4 DHRS4L1 DHRS4L2 DHX15 DHX36 DHX38 DHX57 DIAPH2 DIPK1A DISP1 DKK1 DLC1 DLG4 DLGAP5 DNAAF5 DNAJB1 DNAJB11 DNAJB14 DNAJC18 DNAJC2 DNAJC3 DNM1L DNMT1 DNMT3A
DNTTIP1 DOCK4 DOCK9 DOK1 DPCD DPH3 DPH3P1 DPP9 DPY19L3 DRAM2 DSN1 DSTN DSTYK DTYMK DUSP18 DUSP28 DUSP6 DYNC1LI1 DYNC2H1 DYNLL1 DYNLRB1 DZIP1L EARS2 EBPL ECH1
EED EEF1E1 EFNB2 EHD1 EHMT1 EIF2B3 EIF2S2 EIF3D EIF3E EIF3F EIF3H EIF4A3 EIF4E EIF4EBP2 EIF4G2 EIF5 ELAC2 ELP1 ELP5 EMC3 EMP1 ENAH ENDOV ENG ENKD1
ENTREP3 EP400 EPAS1 EPC1 EPHA4 EPN1 EPS15L1 ERCC6L ERP29 ESCO2 ESF1 ESPL1 ETFA ETFBKMT ETHE1 ETV5 EVI2B EWSR1 EXOC4 EXOC6 EXOSC10 EXOSC3 EXOSC7 FABP5 FABP5P3
FADS3 FAF1 FAM120A FAM120C FAM174C FAM193A FAM222B FAM234B FAM53C FAM91A1 FANCC FANCD2 FARP1 FAS FBLIM1 FBXO25 FBXO31 FBXO34 FBXO45 FECH FERMT2 FGF1 FGGY FHL3 FIS1
FKBP10 FLNA FLOT2 FLYWCH1 FMNL3 FNBP1L FNIP1 FOXC1 FOXC2 FOXRED2 FPGT FRMD4A FSTL1 FTL FUOM FUS FXR2 FZD2 G3BP1 GAA GADD45B GALC GALK2 GALT GARS1
GART GAS6 GATA3 GATB GCC2 GCNT3 GDNF GEMIN4 GET3 GFM1 GFOD2 GIGYF2 GINS1 GINS3 GINS4 GLDN GLI1 GLMN GLRX3 GLS GLTP GMDS GMNN GNAI2 GNAI3
GOLGA4 GPATCH8 GPR137 GPR176 GPRASP2 GPRC5B GRAMD1C GRB10 GRN GRPEL2 GSDME GSN GSS GTF2F2 GTF2H3 GTF3C1 GTF3C2 GTF3C3 GULP1 GYG1 GYPC H2AC25 H2AC4 H2AC8 H6PD
HADHA HADHB HBS1L HCCS HCFC1R1 HDGFL2 HELLS HELZ2 HEMK1 HEMK2 HERPUD2 HIPK2 HIRIP3 HJURP HLX HNRNPA1 HNRNPA1L2 HNRNPA1L3 HNRNPA2B1 HNRNPUL1 HOXC6 HPS1 HSBP1 HSPA12A HSPA5
HSPD1 HSPH1 HTATSF1 HUWE1 HYLS1 ICE1 IFI27 IFI27L1 IFI27L2 IFITM2 IFITM3 IFNAR2 IFRD1 IFT52 IGBP1 IGBP1C IGF2BP2 IGFBP4 IK IKBIP IL17RA IL1RAP IL1RAPL1 INF2 INHBA
INPP1 INPP4B INPP5K INTS10 INTS8 IP6K1 IPO9 IQCE IQSEC1 IQSEC2 IRF2BPL IRGQ IRS1 IST1 ITGA3 ITPKA JARID2 JAZF1 JMJD1C JMJD6 JMY JPT2 JUN JUND KAT8
KATNA1 KCNAB2 KCTD13 KCTD21 KDELR2 KDM4A KGD4 KHNYN KIF1C KIF4A KIF4B KIRREL3 KLC1 KLF6 KLHDC10 KLHL27 KLHL5 KLHL7 KMT2C KMT5C KNSTRN KPNA3 KPTN KRCC1 KRIT1
KRR1 KRT80 L2HGDH LACTB2 LAMTOR1 LARP6 LARP7 LARS2 LAS1L LAYN LCOR LDHA LDHB LEMD2 LEPROTL1 LGALS3 LHFPL6 LIAS LIFR LIG3 LIG4 LIPA LLPH LMLN LPIN1
LPP LRCH3 LRP8 LRRC45 LRRC57 LRRFIP2 LSM7 LUC7L3 LURAP1L LUZP1 LYSMD2 LZIC MAD2L1BP MAEA MAGED1 MAGT1 MAML2 MAN1A2 MANF MAP1S MAP3K1 MAP3K13 MAP4 MAP4K3 MAP7D3
MAPKBP1 MARCKS MAST2 MAST4 MATN2 MBD4 MCCC1 MCM3 MCM5 MCM7 MCTP1 ME3 MECP2 MED10 MED13L MED19 MED23 MED24 MED29 MEGF8 MEIOB MEST MET METTL5 MFN1
MFN2 MGLL MGME1 MICALL2 MICOS13 MICU2 MIEN1 MIMS2 MINDY2 MKNK2 MKRN2 MLF2 MLKL MLLT3 MLX MLXIP MNT MOB4 MON1A MON1B MORF4L2 MORN4 MOXD1 MPP1 MPZL1
MRAS MRE11 MROH8 MRPL16 MRPL21 MRPL32 MRPL40 MRPL52 MRPS21 MRPS23 MRPS25 MRPS26 MRPS31 MRPS35 MRS2 MSH3 MSI2 MT-CO2 MT-ND2 MT-ND4 MT-ND4L MT-ND6 MT1X MT2A MTCH2
MTG1 MTHFD2L MTLN MTMR12 MTMR2 MTOR MTPN MTRES1 MUL1 MVP MXD1 MYBL1 MYCBP MYCL MYCLP1 MYDGF NAA35 NAA38 NAA50 NAMPT NAP1L1 NAPB NARF NAT10 NAT9
NAV3 NAXE NBDY NBEA NCBP2 NCBP2L NCEH1 NCKAP1 NCLN NDUFA1 NDUFA3 NDUFAF7 NDUFAF8 NDUFB1 NDUFB11 NDUFS3 NDUFS5 NDUFS6 NEDD4 NEGR1 NEK1 NEK6 NENF NET1 NF1
NFAT5 NFE2L2 NFIC NFIX NFKB2 NFKBIB NFYB NHLRC2 NIF3L1 NINJ1 NIPSNAP1 NIPSNAP2 NKIRAS2 NKTR NKX3-2 NMNAT2 NMRAL1 NOB1 NOL4L NOL6 NOL9 NOLC1 NOM1 NOMO1 NOMO2
NOMO3 NOP58 NPC2 NPM1 NPM3 NPTN NR1H2 NR2C2AP NR2F1 NR2F6 NRDC NRF1 NRG1 NRP1 NSA2 NSMCE2 NSMCE4A NT5C NTRK3 NUB1 NUBP2 NUCLEOLIN NUDC NUDT10 NUDT11
NUDT2 NUDT21 NUDT9 NUP160 NUP214 NUP54 NUP85 OAZ1 OAZ2 ODC1 OGDH OGFOD1 OGT ORC1 ORC4 ORC5 ORMDL1 OSBPL10 OSBPL9 OSTC OXA1L OXNAD1 PABPC1 PABPC3 PACS2
PAK1IP1 PALLD PALM2AKAP2 PAPSS2 PAQR7 PARD6B PARP2 PAWR PBDC1 PCBP2 PCCB PCF11 PCGF1 PCMT1 PCNA PCNX1 PCSK7 PDAP1 PDCD6IP PDCD7 PDCL3 PDE1C PDE9A PDGFC PDLIM1
PDP1 PDSS2 PERP PEX5L PFN2 PGD PGK1 PGM2 PGP PGPEP1 PGRMC2 PHACTR2 PHF14 PHGDH PHKA1 PHLDA1 PHTF2 PIGBOS1 PIGG PIGH PIGW PIK3CA PIK3R1 PIM1 PIP4K2A
PIP5K1A PISD PITPNC1 PKM PKN2 PKP3 PLA2G4C PLAAT3 PLAT PLAU PLBD1 PLBD2 PLEKHA1 PLEKHA5 PLEKHN1 PLK2 PLK4 PLPP2 PMAIP1 PMEPA1 PMPCB PMS1 PNMA2 PNPLA6 PNRC1
POFUT1 POLE3 POLE4 POLI POLR1C POLR1F POLR2F POLR3A POLR3GL POP4 PPARD PPARG PPAT PPFIA1 PPIG PPIL4 PPIP5K2 PPM1G PPP1CB PPP1CC PPP1R12A PPP1R14B PPP1R15A PPP1R21 PPP1R3C
PPP1R8 PPP2R5A PPP6R3 PPT1 PRC1 PRDM10 PREX1 PRKAR2A PRKCE PRMT3 PRPF31 PRPF4 PRPF40A PRR5L PRRC1 PRRT3 PSAT1 PSMA1 PSMA3 PSMA5 PSMB4 PSMD11 PSMD12 PSMD14 PSMD6
PSME4 PSMG3 PTDSS1 PTEN PTGER4 PTK2 PTK2B PTMA PTP4A2 PTPN13 PTPN14 PTPN18 PTPRB PTPRD PTPRF PTPRR PTRH2 PTRHD1 PTTG1IP PUM2 PUM3 PURA PUS10 QARS1 QDPR
QKI R3HDM2 RAB11FIP2 RAB12 RAB1A RAB27B RAB2A RAB3GAP1 RAB3GAP2 RAB3IP RAB5C RAB8B RABAC1 RAC2 RAD1 RALA RAP2B RAPGEF1 RASA3 RASAL2 RBBP5 RBBP6 RBCK1 RBM12 RBM12B
RBM25 RBM26 RBM39 RBM45 RBM4B RBM5 RBM6 RBMX2 RBSN RBX1 RC3H1 RCAN1 RCAN3 RCC2 RCHY1 REEP4 REEP5 RELA RELCH RFC4 RGS17 RGS19 RGS9BP RHOC RHOQ
RIMS2 RIN1 RIOK1 RITA1 RMDN3 RNASEH1 RND3 RNF103-CHMP3 RNF114 RNF115 RNF126 RNF145 RNF181 RNF182 RNF2 RNF20 RNF8 RNMT RNPC3 RP9 RPAP2 RPF1 RPL11 RPL12 RPL14
RPL22L1 RPL23 RPL26 RPL26L1 RPL29 RPL3 RPL32 RPL35A RPL36A RPL39L RPL5 RPL6 RPL7L1 RPL8 RPLP0 RPLP0P6 RPLP1 RPN1 RPN2 RPS10 RPS12 RPS14 RPS15A RPS20 RPS24
RPS27A RPS27L RPS29 RPS3A RPS4X RPS6KB1 RRAGA RRM2B RRP1 RRP1B RSRP1 RTF1 RTL8A RTL8B RTL8C RTN4R RTP4 RUNDC1 RUNDC3B RUSC1 RXYLT1 RYBP S100A13 S100A6 S1PR1
SAAL1 SACM1L SAE1 SAMM50 SAR1B SARS1 SAT2 SBDS SC5D SCAF11 SCARB2 SCFD1 SCNM1 SDC4 SDF2 SDK1 SEC11C SEC13 SEC14L1 SEC22C SEC62 SEC63 SECISBP2L SELENOM SEPTIN6
SERBP1 SERGEF SERINC1 SERINC2 SERPINB1 SERPINB6 SERPINE1 SESN2 SET SETD3 SETSIP SETX SF1 SF3B3 SFN SFXN1 SFXN4 SGK1 SGMS2 SH2D4A SH3PXD2B SH3RF2 SHC1 SHISA4 SHISA5
SHKBP1 SHLD3 SHQ1 SIGMAR1 SIMC1 SINHCAF SIRAL2 SKI SKIL SLBP SLC12A2 SLC15A4 SLC16A3 SLC17A7 SLC17A9 SLC18A3 SLC20A1 SLC25A5 SLC26A11 SLC27A1 SLC2A13 SLC2A14 SLC2A3 SLC33A2 SLC35C1
SLC35E3 SLC35F5 SLC35F6 SLC38A2 SLC39A13 SLC4A4 SLC50A1 SLFN5 SLIRP SLITRK5 SLMAP SMAD2 SMAD4 SMAD5 SMAP1 SMCHD1 SMDT1 SMG1 SMIM29 SMPD1 SMPD4 SMYD4 SNAP23 SNPH SNRPB2
SNRPE SNRPF SNX13 SNX6 SNX8 SOCS2 SOCS6 SOD2 SOS2 SOX12 SOX4 SOX7 SPAG7 SPAST SPC25 SPCS1 SPCS2 SPCS3 SPEN SPG21 SPIN4 SPOP SPR SPRING1 SPRYD7
SREK1 SREK1IP1 SRP68 SRP72 SRP9 SRPK1 SRPX SRR SRRM2 SRSF1 SRSF7 SSBP1 SSNA1 SSR2 SSRP1 SSX2IP ST3GAL4 ST3GAL6 STAC STAM2 STAP2 STAU1 STEAP3 STK25 STK32C
STK4 STMN3 STRN3 STT3B STX12 STX16 STX17 STX3 STXBP3 STXBP5 STYK1 SUCLG2 SUMF1 SUMO1 SUMO2 SUMO3 SUSD6 SUV39H1 SVIP SYCP2 SYNE2 SYS1 SYT1 TADA3 TAF1D
TAF9 TANC2 TANK TAPBPL TARS1 TAX1BP1 TBC1D12 TBC1D22B TBCA TBCEL TBKBP1 TCAIM TCEA1 TCEAL9 TCF25 TDRP TEAD1 TERF1 TFAM TFG TFPI2 TGFA TGFB1 TGM2 THEM4
THNSL2 THOC5 THUMPD1 THYN1 TIA1 TIMM17A TIMM22 TIPARP TLCD1 TLCD5 TLE1 TLE3 TLN2 TMBIM6 TMED4 TMED7 TMED7-TICAM2 TMED9 TMEM107 TMEM126A TMEM131 TMEM143 TMEM14B TMEM14C TMEM14DP
TMEM14EP TMEM167A TMEM183A TMEM183BP TMEM184B TMEM218 TMEM254 TMEM267 TMEM51 TMEM65 TMEM87B TMOD2 TMSB4X TNIP1 TNKS TNNT1 TNS3 TOMM22 TOMM70 TOP1MT TOP3A TOPORS TP53 TPD52L1 TPP1
TPR TPRG1L TPRKB TPTEP2-CSNK1E TRA2A TRIAP1 TRIM24 TRIM33 TRIP4 TRMT1 TRMU TRNAU1AP TRO TRPM4 TRPM7 TSEN54 TSN TSPAN17 TTBK2 TTC27 TTC38 TTC39B TTL TTPAL TUBB2A
TUBB4B TUBD1 TUFT1 TULP4 TWF1 TWNK TXK TXN2 TYW3 U2AF2 U2SURP UBA1 UBA52 UBAP2L UBE2B UBE2G1 UBE2H UBE2Q1 UBE2T UBL3 UBN1 UBXN1 UCHL3 UFL1 UFSP1
UHMK1 ULBP1 ULBP2 ULBP3 ULK1 UNK UQCC1 UQCC2 UQCC5 UQCR10 UQCRC2 URB1 USP13 USP14 USP16 USP42 UTP14A UTP14C UTP18 UTP25 VASP VAT1 VCPIP1 VDAC2 VGLL3
VIRMA VPS25 VPS33B VPS37C VPS53 VPS54 VPS8 WAC WAPL WASF2 WASHC3 WASL WDPCP WDR13 WDR20 WDR26 WDR3 WDR33 WDR36 WDR55 WDR5B WIPF1 WIPF2 WRAP73 WRN
WSB2 WTIP XPC XPO6 XRCC4 XRN1 XRRA1 YBX1 YEATS2 YES1 YIPF5 YIPF6 YLPM1 YME1L1 YTHDF1 YWHAB YWHAG YWHAQ ZBED3 ZBTB38 ZBTB44 ZBTB8A ZC3H18 ZC3H7B ZC3HC1
ZCCHC2 ZFAND2A ZFAND3 ZFAND5 ZFHX3 ZFP82 ZFX ZFYVE1 ZGRF1 ZHX3 ZKSCAN1 ZMIZ2 ZNF12 ZNF180 ZNF182 ZNF235 ZNF267 ZNF280C ZNF3 ZNF329 ZNF384 ZNF426 ZNF436 ZNF451 ZNF462
ZNF526 ZNF575 ZNF597 ZNF644 ZNF780A ZNF780B ZNF836 ZNF841 ZNF878 ZNFX1 ZNHIT2 ZRANB3 ZSCAN29 ZXDA ZXDB ZYG11B

Set: PMC10235775-Table 3.xlsx-down-SYMBOL
Study: PMC10235775
